# oligosaccharyl transferase activity

Organism: Homo sapiens
Source: Gene Ontology annotations
Aspect: molecular function
Evidence codes: IDA direct assay; IEA electronic annotation; NAS non-traceable author statement

Catalysis of the transfer of a oligosaccharyl group to an acceptor molecule, typically another carbohydrate or a lipid.

Genes annotated directly (2):
- STT3A (STT3 oligosaccharyltransferase complex catalytic subunit A): enables, IEA
- STT3B (STT3 oligosaccharyltransferase complex catalytic subunit B): enables, IEA

Complexes and other annotated entities (3):
- Oligosaccharyltransferase complex B, MAGT1 variant: enables, IDA PMID:31831667
- Oligosaccharyltransferase complex A: enables, NAS PMID:31831667
- Oligosaccharyltransferase complex B, TUCS3 variant: enables, IDA PMID:31831667

Further genes annotated to more specific terms (3):
- RPN1 (ribophorin I)
- RPN2 (ribophorin II)
- OSTC (oligosaccharyltransferase complex non-catalytic subunit)

Identifier: GO:0004576
Synonyms: oligosaccharide transferase activity
Parent terms: is a hexosyltransferase activity
Child terms with annotated genes: dolichyl-diphosphooligosaccharide-protein glycotransferase activity (5)
